GO term: positive regulation of dendrite development
Species: Drosophila melanogaster
Database: Gene Ontology annotations
Description: Any process that activates or increases the frequency, rate or extent of dendrite development.
Identifier: GO:1900006
Parent terms: is a positive regulation of neuron projection development; is a regulation of dendrite development; is a positive regulation of developmental process
Regulates: positively regulates dendrite development
Aspect: biological process
Evidence codes: IMP mutant phenotype

Genes annotated directly (2):
- Rop (Ras opposite): involved in, IMP PMID:26483382
- TBPH (TAR DNA-binding protein-43 homolog): involved in, IMP PMID:19781077
